Organism: Homo sapiens
Source: miEAA, miRPathDB GO Biological process mature

microRNAs (14):
hsa-miR-203a-3p, hsa-miR-34a-5p, hsa-miR-204-5p, hsa-miR-106a-5p, hsa-miR-200b-3p, hsa-miR-493-3p, hsa-miR-107, hsa-miR-323a-3p, hsa-miR-155-5p, hsa-miR-223-3p, hsa-miR-205-5p, hsa-miR-181b-5p, hsa-miR-26a-5p, hsa-miR-101-3p

microRNA set: positive regulation of glial cell proliferation
